Organism: Macaca mulatta
Source: Gene Ontology annotations
Aspect: biological process
Evidence codes: IEA electronic annotation

Genes annotated directly (2):
- CENPQ (centromere protein Q): involved in, IEA
- TRAPPC12 (trafficking protein particle complex subunit 12): involved in, IEA

GO term: positive regulation of protein localization to kinetochore
Any process that activates or increases the frequency, rate or extent of protein localization to kinetochore.
Identifier: GO:1905342
Synonyms: positive regulation of protein localisation to kinetochore; up regulation of protein localisation to kinetochore; up regulation of protein localization to kinetochore; up-regulation of protein localisation to kinetochore; up-regulation of protein localization to kinetochore; upregulation of protein localisation to kinetochore
Parent terms: is a positive regulation of protein localization; is a regulation of protein localization to kinetochore
Regulates: positively regulates protein localization to kinetochore
